PMC12198892-pi-2025-0101-Supplementary-Material.pdf-46-PREB_PREB
Homo sapiens, Harmonizome dataset Rummagene Transcription Factor Associations 2026

Study: PMC12198892
Set type: transcription factor
Association: gene-transcription factor associations from automated text-mining of biomedical literature
Measurement: association by text-mining

Genes (47):
DNPH1, CD72, NINJ1, CLDN15, ARHGEF18, HID1, GPR65, FAM219B, NAP1L4, BLMH, KCNJ2, SPR, PLPP2, THBS2, XKR8, MICAL3, TBCE, LMOD1, ANKRD34A, PIAS4, ZNF573, FAM171A1, CLBA1, FAM184A, FLCN,
DRC10, KATNIP, LIG1, KIAA0930, TNIP1, RGS3, SLC4A2, RAF1, PMFBP1, PPP1R1A, NDE1, G3BP1, RGCC, ENY2, CDKN1C, H2BC5, ABHD14B, MRPL22, KIAA0319, CRYAB, PHF21A, PIGK
